# L-serine import across plasma membrane

Organism: Danio rerio
Source: Gene Ontology annotations
Aspect: biological process
Evidence codes: ISS sequence or structural similarity

The directed movement of L-serine into a cell.

Genes annotated directly (1):
- slc38a2 (solute carrier family 38 member 2): involved in, ISS

Identifier: GO:1903812
Synonyms: L-serine import into cell
Parent terms: is a L-serine transport; is a serine import across plasma membrane; is a L-alpha-amino acid transmembrane transport
